Organism: Drosophila melanogaster
Source: Gene Ontology annotations
Aspect: molecular function
Evidence codes: IBA biological aspect of ancestor; IDA direct assay

Genes annotated directly (3):
- CG5002 (uncharacterized protein): enables, IDA PMID:40356774
- CG5404 (uncharacterized protein): enables, IDA PMID:40356774
- Prestin (prestin): enables, IDA PMID:22321763; IDA PMID:22993075; IDA PMID:40356774; IBA

GO term: oxalate transmembrane transporter activity
Enables the transfer of oxalate from one side of a membrane to the other. Oxalate, or ethanedioic acid, occurs in many plants and is highly toxic to animals.
Identifier: GO:0019531
Synonyms: oxalic acid transporter activity
Parent terms: is a dicarboxylic acid transmembrane transporter activity
